# SREBP-SCAP complex

Organism: Caenorhabditis elegans
Source: Gene Ontology annotations
Aspect: cellular component
Evidence codes: IBA biological aspect of ancestor

A protein complex formed by the association of sterol regulatory element binding protein (SREBP) and SREBP-cleavage-activating protein (SCAP) in the ER membrane; in the absence of sterols, the SREBP-SCAP complex is packaged into COPII vesicles and travels to the Golgi apparatus to be processed.

Genes annotated directly (1):
- scp-1 (Sterol regulatory element-binding protein cleavage-activating protein;WD_REPEATS_REGION domain-containing protein): part of, IBA

Identifier: GO:0032936
Synonyms: Sre1-Scp1 complex
Parent terms: is a membrane protein complex
